# Guanarito mammarenavirus Z protein

Organism: Homo sapiens
Source: Enrichr library Virus-Host PPI P-HIPSTer 2020
Set type: human proteins that interact, or are predicted to interact, with a virus or viral protein
Resource: http://phipster.org/

Genes (35):
ARHGEF4, ATM, B2M, BRCA1, CDK2, CSNK2A1, EGFR, GRB2, GSK3B, GSTA5, HLA-DMA, NMT1, RB1, RBL1, RBL2, RNF2, SFN, SMAD3, SMAD7, SRC, STAT1, STAT3, SUB1, TGFB1I1, TK1,
TRIB3, TRIM28, TSG101, VARS1, YWHAB, YWHAE, YWHAG, YWHAH, YWHAQ, YWHAZ
